TG(14:1(9Z)/22:5(4Z,7Z,10Z,13Z,16Z)/18:3(9Z,12Z,15Z))
Homo sapiens, Harmonizome dataset HMDB Metabolites of Enzymes

Link: http://www.hmdb.ca/metabolites/HMDB48246
Set type: metabolite
Association: protein-metabolite associations by manual literature curation
Measurement: association by literature curation

Genes (34):
- APOA1 (apolipoprotein A1)
- APOA4 (apolipoprotein A4)
- APOA5 (apolipoprotein A5)
- APOB (apolipoprotein B)
- APOC3 (apolipoprotein C3)
- APOE (apolipoprotein E)
- CD36 (CD36 molecule (CD36 blood group))
- CEL (carboxyl ester lipase)
- CES1 (carboxylesterase 1)
- CETP (cholesteryl ester transfer protein)
- CPT1A (carnitine palmitoyltransferase 1A)
- CPT1B (carnitine palmitoyltransferase 1B)
- CPT2 (carnitine palmitoyltransferase 2)
- DGAT1 (diacylglycerol O-acyltransferase 1)
- DGAT2 (diacylglycerol O-acyltransferase 2)
- LIPA (lipase A, lysosomal acid type)
- LIPC (lipase C, hepatic type)
- LIPE (lipase E, hormone sensitive type)
- LIPF (lipase F, gastric type)
- LIPG (lipase G, endothelial type)
- LPL (lipoprotein lipase)
- MGLL (monoglyceride lipase)
- MOGAT1 (monoacylglycerol O-acyltransferase 1)
- MOGAT2 (monoacylglycerol O-acyltransferase 2)
- MOGAT3 (monoacylglycerol O-acyltransferase 3)
- MTTP (microsomal triglyceride transfer protein)
- P4HB (prolyl 4-hydroxylase subunit beta)
- PLB1 (phospholipase B1)
- PNLIP (pancreatic lipase)
- PNLIPRP1 (pancreatic lipase related protein 1)
- PNLIPRP2 (pancreatic lipase related protein 2 (gene/pseudogene))
- PNPLA3 (patatin like domain 3, 1-acylglycerol-3-phosphate O-acyltransferase)
- PNPLA4 (patatin like domain 4, phospholipase and triacylglycerol lipase)
- SLC27A1 (solute carrier family 27 member 1)
